Organism: Caenorhabditis elegans
Source: Alliance of Genome Resources curated wild-type expression

Genes expressed here (29):
- arl-13 (ADP-ribosylation factor-like protein 13B): (Nematoda Life Stage, in situ reporter) PMID:15314642
- arl-6 (ADP-ribosylation factor-like protein 6): (Nematoda Life Stage, in situ reporter) PMID:15314642
- atp-2 (ATP synthase subunit beta, mitochondrial): (Nematoda Life Stage, in situ reporter) PMID:15563610
- bbs-1 (BBSome complex member BBS1): (Nematoda Life Stage, in situ reporter) PMID:14520415
- bbs-2 (BBSome complex member bbs-2): (Nematoda Life Stage, in situ reporter) PMID:14520415
- bbs-5 (BBSome complex member bbs-5): (Nematoda Life Stage, in situ reporter) PMID:15137946
- bbs-8 (Tetratricopeptide repeat protein 8): (Nematoda Life Stage, in situ reporter) PMID:14520415
- che-13 (Intraflagellar transport protein che-13): (Nematoda Life Stage, in situ reporter) PMID:12651157
- che-2 (WD_REPEATS_REGION domain-containing protein): (Nematoda Life Stage, in situ reporter) PMID:10518500
- cwp-5 (Coexpressed With Polycystins): (Nematoda Life Stage, in situ reporter) PMID:20223935
- eat-20 (Abnormal pharyngeal pumping eat-20): (Nematoda Life Stage, immunohistochemistry) PMID:10655217
- gly-2 (Alpha-1,6-mannosylglycoprotein 6-beta-N-acetylglucosaminyltransferase): (Nematoda Life Stage, in situ reporter) PMID:11937505
- ins-2 (putative insulin-like peptide beta-type 2): (Nematoda Life Stage, in situ reporter) PMID:11274053
- klp-6 (Kinesin-like protein): (Nematoda Life Stage, in situ reporter) PMID:15753033
- ldb-1 (LIM domain-binding protein 1;LIM interaction domain-containing protein): (Nematoda Life Stage, in situ reporter) PMID:10993673
- lov-1 (Location of vulva defective 1): (Nematoda Life Stage, in situ reporter) PMID:10517638; (Nematoda Life Stage, in situ reporter) PMID:15563610
- mab-20 (Semaphorin-2A): (Nematoda Life Stage, in situ reporter) PMID:10648234
- mab-21 (Protein male abnormal 21): (Nematoda Life Stage, in situ reporter) PMID:11500979
- mab-3 (Protein male abnormal 3): (Nematoda Life Stage, in situ reporter) PMID:11003845
- mec-6 (Mechanosensory abnormality protein 6): (Nematoda Life Stage, in situ reporter) PMID:12478294
- nphp-1 (Nephrocystin-1-like protein): (Nematoda Life Stage, in situ reporter) PMID:15817158
- nphp-4 (uncharacterized protein): (Nematoda Life Stage, in situ reporter) PMID:15817158
- osm-12 (BBSome complex member bbs-7): (Nematoda Life Stage, in situ reporter) PMID:14520415
- osm-5 (Intraflagellar transport protein 88 homolog): (Nematoda Life Stage, in situ reporter) PMID:11290289; (Nematoda Life Stage, immunohistochemistry) PMID:11290289
- osm-9 (Ion transport domain-containing protein): (Nematoda Life Stage, in situ reporter) PMID:18037411
- pkd-2 (Polycystin-2): (Nematoda Life Stage, in situ reporter) PMID:10517638; (Nematoda Life Stage, in situ reporter) PMID:15563610; 5 more
- sop-3 (Mediator complex subunit 1;Mediator of RNA polymerase II transcription subunit 1.1): (Nematoda Life Stage, in situ reporter) PMID:11171401
- stam-1 (Signal transducing adapter molecule 1): (Nematoda Life Stage, in situ reporter) PMID:17581863
- unc-130 (Forkhead box protein unc-130): (Nematoda Life Stage, in situ reporter) PMID:11018016

Structure: R3BR
Post-embryonic cell of pedigree V6R.papppapa, male sensory rays, neuron, darkly staining tip, open to outside.
Identifier: WBbt:0004033
Synonyms: V6R.papppapa
Parent terms: is a post-embryonic cell; is a R3B; part of ray 3 right
